# type ii protein secretion system complex

Organism: Homo sapiens
Source: Harmonizome dataset COMPARTMENTS Text-mining Protein Localization Evidence Scores
Set type: cellular component
Association: protein-cellular component associations from automated text-mining of biomedical literature
Measurement: association by text-mining

A large protein complex, containing 12-15 subunits, that spans the cell envelope of Gram-negative bacteria and mediates the movement of proteins into the extracellular environment. The complex includes a component in the cytoplasm, an inner membrane subcomplex that reaches into the periplasmic compartment and a secretion pore in the outer membrane. Proteins using the Type II pathway are transported across the cytoplasmic membrane by the Sec or Tat complex. (Gene Ontology, GO_0015627)

Genes (42):
- GCHFR (GTP cyclohydrolase I feedback regulator)
- METTL3 (methyltransferase 3, N6-adenosine-methyltransferase complex catalytic subunit)
- ZNF10 (zinc finger protein 10)
- LECT2 (leukocyte cell derived chemotaxin 2)
- NKRF (NFKB repressing factor)
- PTBP2 (polypyrimidine tract binding protein 2)
- PPIG (peptidylprolyl isomerase G)
- TMSB10 (thymosin beta 10)
- GH2 (growth hormone 2)
- SGPL1 (sphingosine-1-phosphate lyase 1)
- ENPP2 (ectonucleotide pyrophosphatase/phosphodiesterase 2)
- FHIT (fragile histidine triad diadenosine triphosphatase)
- BCL3 (BCL3 transcription coactivator)
- CXCL10 (C-X-C motif chemokine ligand 10)
- FADS2 (fatty acid desaturase 2)
- TP63 (tumor protein p63)
- AMBP (alpha-1-microglobulin/bikunin precursor)
- HMBS (hydroxymethylbilane synthase)
- IRAK1 (interleukin 1 receptor associated kinase 1)
- FRY (FRY microtubule binding protein)
- NFAT5 (nuclear factor of activated T cells 5)
- MTR (5-methyltetrahydrofolate-homocysteine methyltransferase)
- DBI (diazepam binding inhibitor, acyl-CoA binding protein)
- HLA-A (major histocompatibility complex, class I, A)
- MEFV (MEFV innate immunity regulator, pyrin)
- CYLD (CYLD lysine 63 deubiquitinase)
- PTBP1 (polypyrimidine tract binding protein 1)
- HPX (hemopexin)
- GH1 (growth hormone 1)
- MMP1 (matrix metallopeptidase 1)
- LALBA (lactalbumin alpha)
- TIMP1 (TIMP metallopeptidase inhibitor 1)
- GGT2P (gamma-glutamyltransferase 2, pseudogene)
- CD22 (CD22 molecule)
- TRAF6 (TNF receptor associated factor 6)
- TSPO (translocator protein)
- EDNRA (endothelin receptor type A)
- NHERF1 (NHERF family PDZ scaffold protein 1)
- C3 (complement C3)
- HFE (homeostatic iron regulator)
- CTSC (cathepsin C)
- TNFRSF1B (TNF receptor superfamily member 1B)
